# Cytoskeleton: cadherin

Organism: Caenorhabditis elegans
Source: WormCat

Genes (11):
cdh-12 cdh-5 cdh-10 hmr-1 cdh-4 cdh-1 fmi-1 cdh-8 cdh-3 cdh-7 cdh-9
